Organism: Homo sapiens
Source: Enrichr library Rummagene signatures
Set type: gene sets mined from supplementary tables of open-access papers
Resource: https://rummagene.com/

Labelled up (102):
- A4GALT (alpha 1,4-galactosyltransferase (P1PK blood group))
- ACER2 (alkaline ceramidase 2)
- ACKR3 (atypical chemokine receptor 3)
- ACSM5 (acyl-CoA synthetase medium chain family member 5)
- ACTA2 (actin alpha 2, smooth muscle)
- ADGRF5 (adhesion G protein-coupled receptor F5)
- ADGRG6 (adhesion G protein-coupled receptor G6)
- ADM (adrenomedullin)
- ALPL (alkaline phosphatase, biomineralization associated)
- ANXA13 (annexin A13)
- AOC3 (amine oxidase copper containing 3)
- ARRDC2 (arrestin domain containing 2)
- BCAM (basal cell adhesion molecule (Lutheran blood group))
- CCN2 (cellular communication network factor 2)
- CD248 (CD248 molecule)
- CD82 (CD82 molecule)
- CD9 (CD9 molecule)
- CD93 (CD93 molecule)
- CENPE (centromere protein E)
- CHD8 (chromodomain helicase DNA binding protein 8)
- CLDN5 (claudin 5)
- CLEC14A (C-type lectin domain containing 14A)
- COL11A2 (collagen type XI alpha 2 chain)
- COL18A1 (collagen type XVIII alpha 1 chain)
- COL4A1 (collagen type IV alpha 1 chain)
- COL4A2 (collagen type IV alpha 2 chain)
- CYP26B1 (cytochrome P450 family 26 subfamily B member 1)
- DCHS1 (dachsous cadherin-related 1)
- DDC (dopa decarboxylase)
- DLL4 (delta like canonical Notch ligand 4)
- DUSP1 (dual specificity phosphatase 1)
- EDN1 (endothelin 1)
- EGFL7 (EGF like domain multiple 7)
- EHD2 (EH domain containing 2)
- ELOVL1 (ELOVL fatty acid elongase 1)
- ENG (endoglin)
- ENPP2 (ectonucleotide pyrophosphatase/phosphodiesterase 2)
- ERMN (ermin)
- EVA1C (eva-1 homolog C)
- FBXO32 (F-box protein 32)
- FLT1 (fms related receptor tyrosine kinase 1)
- FOXF2 (forkhead box F2)
- GATA2 (GATA binding protein 2)
- GGT5 (gamma-glutamyltransferase 5)
- HTR2C (5-hydroxytryptamine receptor 2C)
- KIF1C (kinesin family member 1C)
- LENG8 (leukocyte receptor cluster member 8)
- LRRC32 (leucine rich repeat containing 32)
- MAG (myelin associated glycoprotein)
- MAL (mal, T cell differentiation protein (MAL blood group))
- MGP (matrix Gla protein)
- MICALL2 (MICAL like 2)
- MNDA (myeloid cell nuclear differentiation antigen)
- MYH11 (myosin heavy chain 11)
- MYL9 (myosin light chain 9)
- MYLK (myosin light chain kinase)
- MYRF (myelin regulatory factor)
- NMBR (neuromedin B receptor)
- NPHS2 (NPHS2 stomatin family member, podocin)
- NTS (neurotensin)
- OPALIN (oligodendrocytic myelin paranodal and inner loop protein)
- PAPPA (pappalysin 1)
- PCDH12 (protocadherin 12)
- PECAM1 (platelet and endothelial cell adhesion molecule 1)
- PGF (placental growth factor)
- PLA2R1 (phospholipase A2 receptor 1)
- PLAT (plasminogen activator, tissue type)
- PLCL1 (phospholipase C like 1 (inactive))
- PLEKHG3 (pleckstrin homology and RhoGEF domain containing G3)
- PLLP (plasmolipin)
- PLXNB3 (plexin B3)
- PPP1R11 (protein phosphatase 1 regulatory inhibitor subunit 11)
- PXDC1 (PX domain containing 1)
- PYHIN1 (pyrin and HIN domain family member 1)
- RAMP2 (receptor activity modifying protein 2)
- S100A3 (S100 calcium binding protein A3)
- SEMA3G (semaphorin 3G)
- SERPINA1 (serpin family A member 1)
- SERPINE1 (serpin family E member 1)
- SGK2 (serum/glucocorticoid regulated kinase 2)
- SH3TC2 (SH3 domain and tetratricopeptide repeats 2)
- SLA (Src like adaptor)
- SLC52A3 (solute carrier family 52 member 3)
- SMAD6 (SMAD family member 6)
- SMIM15 (small integral membrane protein 15)
- SMTN (smoothelin)
- TAGLN (transgelin)
- TAGLN2 (transgelin 2)
- TF (transferrin)
- TMC7 (transmembrane channel like 7)
- TMEM107 (transmembrane protein 107)
- TMEM144 (transmembrane protein 144)
- TMEM26 (transmembrane protein 26)
- TPM2 (tropomyosin 2)
- TTR (transthyretin)
- TTYH1 (tweety family member 1)
- TTYH2 (tweety family member 2)
- TXNIP (thioredoxin interacting protein)
- UNC5B (unc-5 netrin receptor B)
- VEGFA (vascular endothelial growth factor A)
- VWA1 (von Willebrand factor A domain containing 1)
- VWF (von Willebrand factor)

Gene set: PMC5094146-12864 2016 3216 MOESM1 ESM.docx-2-Table S3 List Of DEGs Up-regulated In The Iron Deficient Group
Study: PMC5094146
